Gene set: GOBP_RESPONSE_TO_ENDOTHELIN
Species: Homo sapiens
Database: MSigDB 2026.2.Hs, GO biological process
Description: response to endothelin
Exact source: GO:1990839

Members (11):
CRK EDNRB IRS2 KLF1 KLF11 KLF15 KLF2 KLF3 KLF4 KLF5 PRKD1
